SMARCE1 (SWI/SNF related BAF chromatin remodeling complex subunit E1) (part 2 of 2)
Homo sapiens, GTRD 20.06

Method: at least one ChIP-seq meta-cluster of the factor in the promoter, -1000 to +100 bp from the transcription start site

Bound genes, continued:
HOXC5, HOXD3, HPS1, HPS4, HRC, HRH1, HRH3, hsa-mir-423, HSCB, HSD17B14, HSD17B6, HSF1, HSH2D, HSP90AA1, HSPA1A, HSPA1L, HSPA4, HSPA5, HSPA8, HSPB1, HSPB2, HSPB3, HSPB9, HSPBP1, HSPH1,
HTD2, HTR5A, HYI, HYI-AS1, HYOU1, HYPK, ICA1, ICAM3, ICMT, ICMT-DT, IDH1, IDH2, IDH3A, IFI16, IFI27L1, IFRD1, IFT122, IFT140, IFT38, IFT56, IFT70B, IFT80, IGF1, IGF1R, IGF2BP1,
IGF2BP3, IGFL2-AS1, IGFLR1, IGHEP1, IGSF9, IK, IKBKB, IKBKB-DT, IKBKE, IKBKG, IKZF4, IKZF5, IL10, IL10RA, IL10RB, IL12A-AS1, IL15RA, IL17C, IL17D, IL17RC, IL18R1, IL18RAP, IL1B, IL1R1, IL1RN,
IL23R, IL2RB, IL2RG, IL5RA, IL6, IL6-AS1, IL6ST, IL6ST-DT, ILKAP, IMMP2L, IMPA1, IMPDH1, INHA, INPP4B, INPP5A, INPP5D, INTS11, INTS15, INTS3, INTS5, INTS6, INTS6-AS1, IPO11, IPO13, IPO8,
IQANK1, IQCE, IQCN, IQGAP1, IQGAP2, IQSEC1, IQSEC3P3, IQUB, IRAG1-AS1, IRAK1BP1, IREB2, IRF2, IRF2-DT, IRF2BP2, IRF9, IRGQ, IRX4, ISCU, ISG15, ISG20, ISG20L2, ISL2, ISLR2, IST1, ISX,
ISY1, ISY1-RAB43, ITCH, ITGA3, ITGA5, ITGAV, ITGAX, ITGB1, ITGB4, ITGB5, ITIH4, ITM2A, ITPR1, ITPR1-DT, JAG1, JAGN1, JAML, JMJD8, JOSD1, JPX, JSRP1, JUP, KANK2, KANSL1, KANSL3,
KAT14, KAT2A, KATNBL1, KAZALD1, KAZN, KBTBD2, KBTBD3, KBTBD6, KBTBD6-DT, KCMF1, KCNB1, KCNC1, KCNC3, KCNG3, KCNH2, KCNH6, KCNIP2-AS1, KCNIP3, KCNJ11, KCNJ13, KCNK1, KCNK12, KCNK5, KCNN4, KCNQ2,
KCNQ4, KCNS2, KCNT1, KCTD10, KCTD13, KCTD14, KCTD19, KCTD2, KCTD20, KCTD21-AS1, KCTD3, KCTD7, KCTD9, KDM1B, KDM2A, KDM2B, KDM5A, KEAP1, KHDRBS1, KHDRBS3, KIAA0232, KIAA0319, KIAA0513, KIAA1217, KIAA1328,
KIAA1958, KIDINS220, KIF13B, KIF20A, KIF21A, KIF21B, KIF5A, KIFC2, KIFC3, KIRREL2, KLC1, KLF1, KLF13, KLF16, KLF3, KLF6, KLHDC10, KLHDC8A, KLHDC8B, KLHDC9, KLHL17, KLHL21, KLHL22, KLHL7, KLK10,
KLK6, KLKP1, KLRK1-AS1, KMT2A, KMT2C, KMT5A, KNTC1, KPNA7, KPNB1, KRABD3, KREMEN1, KRT10-AS1, KRT13, KRT15, KRT16, KRT18, KRT18P46, KRT18P57, KRT5, KRT7, KRT7-AS, KRT8, KRT80, KRTAP2-4, KRTAP3-1,
KRTCAP2, KRTCAP3, KXD1, KYAT1, L3MBTL1, LACTB, LAD1, LAMA5, LAMB1, LAMB3, LAMB4, LAMP1, LAMTOR4, LAMTOR5-AS1, LAP3, LARGE2, LARP1, LARP4, LARS1, LARS2, LATS1, LBX2, LCN15, LCOR, LCP1,
LDLRAP1, LEKR1, LEMD2, LETM2, LFNG, LGALS1, LGALSL, LGI4, LGR4, LGR4-AS1, LGR5, LHX6, LIFR, LIMA1, LIMCH1, LIMD1, LIMD2, LIMS1, LIN37, LIN7B, LIN9, LINC00216, LINC00513, LINC00536, LINC00629,
LINC00656, LINC00869, LINC00885, LINC00886, LINC00933, LINC00937, LINC00957, LINC00958, LINC00964, LINC01089, LINC01090, LINC01128, LINC01132, LINC01145, LINC01264, LINC01270, LINC01275, LINC01285, LINC01287, LINC01291, LINC01354, LINC01366, LINC01433, LINC01485, LINC01502,
LINC01547, LINC01585, LINC01623, LINC01635, LINC01767, LINC01778, LINC01844, LINC01888, LINC01929, LINC02015, LINC02043, LINC02098, LINC02130, LINC02154, LINC02243, LINC02268, LINC02274, LINC02288, LINC02343, LINC02391, LINC02453, LINC02518, LINC02579, LINC02608, LINC02652,
LINC02683, LINC02709, LINC02772, LINC02831, LINC02843, LINC02846, LINC02863, LINC02901, LINC02950, LINC02985, LINC03013, LINC03023, LINC03140, LINC03146, LINC03235, LIPT2, LIPT2-AS1, LIX1L-AS1, LLGL2, LMAN1L, LMAN2, LMF1, LMNA, LMNB2, LMO2,
LNCATV, LNCOC1, LNX1, LNX1-AS2, LOC100128059, LOC100129554, LOC100130801, LOC100288637, LOC100289091, LOC100505774, LOC100533631, LOC100631243, LOC100996437, LOC101927413, LOC101927702, LOC101929609, LOC102723544, LOC102724479, LOC105369167, LOC105370024, LOC105370047, LOC105370792, LOC105370921, LOC105371773, LOC105371856,
LOC105371956, LOC105372435, LOC105372710, LOC105372738, LOC105372988, LOC105372990, LOC105373418, LOC105375743, LOC105379109, LOC105379311, LOC105379327, LOC107984010, LOC107984948, LOC107985020, LOC107986951, LOC124900179, LOC124900212, LOC124900217, LOC124900228, LOC124900229, LOC124900275, LOC124900311, LOC124900414, LOC124900425, LOC124900476,
LOC124900516, LOC124901990, LOC124902280, LOC124902629, LOC124903037, LOC124903956, LOC124904154, LOC124904411, LOC124904478, LOC124904631, LOC124904687, LOC124904795, LOC124904890, LOC124905134, LOC124906348, LOC124906712, LOC124907890, LOC284788, LOC388282, LOC390332, LOC645967, LOC646012, LOC646548, LOC93429, LOC93463,
LOH12CR2, LONRF1, LPAR5, LPCAT4, LPIN2, LPIN3, LRBA, LRCH4, LRFN3, LRG1, LRIG2, LRMDA, LRP10, LRP5, LRP6, LRPPRC, LRRC14, LRRC20, LRRC24, LRRC27, LRRC36, LRRC37A3, LRRC41, LRRC4B, LRRC8A,
LRRC8B, LRRC8C, LRRC8E, LRRFIP1, LRRFIP2, LSM14A, LSM14B, LSM5, LSP1, LSR, LTBP1, LTBP3, LTBR, LUC7L2, LUCAT1, LURAP1L-AS1, LY6K, LYL1, LYNX1, LYPD3, LYRM7, LYRM9, LYSMD4, LYZ, M6PR,
MACC1, MACF1, MACO1, MACROD1, MADCAM1, MAEL, MAFA, MAFB, MAFG, MAFK, MAG, MAGEB1, MAGED2, MAGOHB, MAIP1, MAK, MALL, MALT1, MAML1, MAN1A1, MAN2A1, MAN2A2, MAP1A, MAP1LC3B, MAP1LC3B2,
MAP2K3, MAP3K11, MAP3K5, MAP3K6, MAP3K7, MAP3K8, MAP7D1, MAPK1, MAPK10, MAPK13, MAPK6, MAPK6-DT, MAPK8IP2, MAPKAP1, MAPRE2, MARCHF10, MARCHF10-DT, MARCHF2, MARCHF4, MARCHF9, MARK2P10, MARK3, MARK4, MARVELD1, MAST1,
MAST2, MATCAP2, MATK, MATN3, MAX, MBD3, MBD5, MBD6, MBNL1, MBNL1-AS1, MBOAT7, MBTD1, MBTPS1, MCC, MCCC1, MCCC2, MCF2L2, MCF2L2P1, MCFD2, MCM3, MCM3AP, MCM4, MCM7, MCOLN1, MCRIP1,
MDGA1, MDH2, MDM2, MECOM, MECP2, MED12L, MED13, MED15, MED25, MED28, MEF2C, MEF2C-AS1, MEGF11, MEIS2, MELTF-AS1, MEPCE, MESD, MESP1, MEST, MET, METAP1, METAP1D, Metazoa_SRP, METRNL, METTL5,
METTL9, MFAP1, MFF-DT, MFGE8, MFN1, MFN2, MFSD1, MFSD11, MFSD6, MGAT4B, MGAT5B, MGRN1, MGST1, MGST3, MHENCR, MICA, MICAL2, MICALL1, MICU3, MID1IP1, MIDEAS, MIDN, MIEN1, MIER1, MILIP,
MILR1, MINDY1, MINDY3, MIOS, MIR1183, MIR1205, MIR1208, MIR1265, MIR1273C, MIR1302-3, MIR130AHG, MIR148A, MIR1538, MIR155HG, MIR1915, MIR194-1, MIR203A, MIR205HG, MIR211, MIR223HG, MIR30B, MIR3160-1, MIR3611, MIR3661, MIR3681HG,
MIR3926-2, MIR3945HG, MIR4252, MIR4259, MIR4276, MIR4425, MIR4435-2HG, MIR4453HG, MIR4487, MIR4515, MIR4519, MIR4521, MIR4530, MIR4659B, MIR4664, MIR4676, MIR4690, MIR4703, MIR4706, MIR4710, MIR4727, MIR4729, MIR4733HG, MIR4736, MIR4766,
MIR5093, MIR548L, MIR550A1, MIR550B1, MIR5684, MIR5696, MIR6070, MIR635, MIR6781, MIR6790, MIR6853, MIR6876, MIR7-3, MIR7-3HG, MIR760, MIR762HG, MIR7849, MIR7977, MIR9-3HG, MIR942, MITF, MIX23, MLH1, MLLT10, MLLT6,
MLXIP, MMADHC, MMADHC-DT, MME, MMP19, MMRN2, MON2, MORC4, MOV10, MPDU1, MPHOSPH10, MPHOSPH9, MPIG6B, MPLKIP, MPND, MPPE1, MPZL1, MRGBP, MRM1, MRM3, MRNIP, MRNIP-DT, MROH8, MRPL1, MRPL17,
MRPL34, MRPL36, MRPL39, MRPL43, MRPL46, MRPL51, MRPS18C, MRPS2, MRPS21, MRPS28, MRPS7, MRTFA, MS4A3, MS4A6A, MSANTD3, MSI2, MSL2, MSL3, MSRB1, MSRB2, MST1, MT2A, MTA1, MTBP, MTCH2,
MTDH, MTFR1, MTHFD2, MTMR2, MTMR4, MTND5P11, MTRF1L, MTRFR, MTSS1, MTSS2, MTURN, MUC12-AS1, MUCL1, MXI1, MXRA7, MYB, MYCBP2, MYG1, MYH11, MYH9, MYH9-DT, MYL12-AS1, MYL12B, MYL6B-AS1, MYLK,
MYO18A, MYO18B, MYO1B, MYO1D, MYO3B-AS1, MYO9A, MYOF, MZF1, N4BP3, NAALADL2, NAB1, NACA4P, NADK, NAGK, NAGLU, NAGPA, NAIF1, NAP1L4, NAP1L5, NAPA, NAPEPLD, NAPRT, NARS1, NARS2, NBN,
NBPF11, NBPF12, NBPF15, NBPF19, NBPF3, NCALD, NCAM2, NCBP2L, NCF4, NCF4-AS1, NCK2, NCKAP5L, NCOA7, NDEL1, NDUFA12, NDUFA2, NDUFA5P3, NDUFAB1, NDUFAF6, NDUFB2, NDUFB5, NDUFB6, NDUFS6, NDUFS8, NDUFV2-AS1,
NEAT1, NEBL, NECAB2, NECAP2, NECTIN4, NEDD4L, NEDD8, NEDD8-MDP1, NEDD9, NEIL2, NEK11, NEK2, NEK6, NELFCD, NELFE, NEMP2, NEMP2-DT, NENF, NEU1, NFAT5, NFE2, NFE2L1, NFE2L2, NFIA, NFIA-AS1,
NFIC, NFIX, NFKB1, NFKB2, NFKBIA, NFKBIE, NFKBIZ, NGEF, NHEJ1, NHSL1, NIBAN1, NIBAN3, NID2, NIPA2, NIPAL2, NIPBL, NIPSNAP1, NKAIN1, NKAPD1, NKPD1, NLGN2, NLK, NLRP2, NLRP6, NMB,
NME1, NME1-NME2, NME2, NMI, NMRAL1, NMRK1, NMT1, NMT2, NNMT, NNT, NOC4L, NOG, NOL8, NOM1, NOP16, NOP35P1, NOP53, NOS3, NOSIP, NOX1, NOX5, NOXA1, NPAS1, NPAT, NPC1,
NPHP3-AS1, NPL, NPPB, NPRL3, NPTN, NR1D1, NR1D2, NR2C1, NR2C2, NR2F2, NR2F6, NR4A1, NR6A1, NRDC, NRG4, NRL, NRP1, NRP2, NRSN2, NRSN2-AS1, NRTN, NRXN2, NSD3, NSMCE2, NSMF,
NSRP1, NT5C, NT5C2, NT5C3A, NT5DC3, NTM-AS3, NUCB1, NUCB2, NUDT14, NUDT3, NUDT4, NUDT8, NUFIP2, NUMBL, NUP133, NUP155, NUP160, NUP205, NUP43, NUP54, NUP58, NUP85, NVL, NXN, NXPH1,
NXPH3, NXT1, NYAP1, OAZ1, OAZ2, OBSCN-AS1, OBSL1, OCIAD1, ODAD1, OGA, OGFOD3, OGFRL1, OIP5-AS1, OMA1, OPRL1, OPTN, OR2Q1P, OR4K17, OR5M1, ORAI1, ORC4, ORMDL1, OSBP, OSBP2, OSBPL10,
OSBPL11, OSBPL7, OSBPL8, OSGIN2, OSTF1, OTUD3, OTUD4, OTUD6B-AS1, OTX1, OVOL1, OVOL2, OXSR1, P2RX4, P2RX6, P2RX7, P2RY14, P3H3, P4HA2, P4HTM, PABPC4, PACC1, PACS1, PACS2, PACSIN1, PADI4,
PAEPP1, PAICS, PAK4, PALD1, PALS1, PAM, PAOX, PAQR4, PAQR9, PAQR9-AS1, PARAIL, PARD3, PARGP1, PARK7, PARL, PARN, PARP10, PARP14, PARP15, PARP6, PARVB, PATL1, PATZ1, PAX6, PAX9,
PAXBP1, PBRM1, PBX1, PBX1-AS1, PBX2, PCBP3, PCBP4, PCCB, PCDH1, PCF11, PCGF3, PCGF5, PCID2, PCIF1, PCLAF, PCSK6, PCSK7, PCYOX1L, PDCD2, PDCD4, PDE4A, PDE4C, PDE8A, PDGFB, PDGFRB,
PDK2, PDLIM4, PDP2, PDPR2P, PDS5A, PDS5B, PDSS1, PDXDC1, PDXK, PEBP1, PEBP4, PER1, PERP, PEX6, PEX7, PFAS, PFKFB3, PFKM, PFN1, PGAP3, PGK1, PGPEP1, PHC1, PHF11, PHF12,
PHF19, PHF2, PHF7, PHF8, PHLDB1, PHLPP1, PHRF1, PHYHIP, PI16, PI4KA, PIANP, PIDD1, PIERCE1, PIGC, PIGF, PIGL, PIGP, PIGQ, PIGS, PIGU, PIH1D1, PIH1D2, PIK3AP1, PIK3C2G, PIP4P2,
PIP5K1B, PIP5K1C, PIP5KL1, PIPOX, PISD, PISRT1, PITPNC1, PIWIL2, PJA2, PKD1L2, PKD1P6, PKHD1L1, PKM, PKMYT1, PKN1, PKN2-AS1, PKP2, PKP3, PKP4-AS1, PLA2G4B, PLA2G4C, PLA2G6, PLAAT5, PLAC8, PLAT,
PLAU, PLAUR, PLB1, PLBD2, PLD1, PLEC, PLEKHA4, PLEKHA5, PLEKHA8P1, PLEKHB1, PLEKHB2, PLEKHH3, PLEKHM1, PLIN3, PLK1, PLK5, PLOD2, PLPP3, PLSCR1, PLSCR2, PLVAP, PLXNB2, PLXND1, PMEL, PNCK,
PNP, PNPLA1, PNRC1, PNRC1-DT, PNRC2, POFUT1, POGK, POGLUT1, POLD3, POLE, POLG, POLG-DT, POLH, POLN, POLR1B, POLR1G, POLR2D, POLR2J, POLR2J3-UPK3BL2, POLR3B, POM121C, POMZP3, POP7, POR, POU2F3,
PPA1, PPARD, PPBPP1, PPDPF, PPFIA1, PPFIA3, PPFIBP2, PPIB, PPIF, PPIG, PPIL6, PPIP5K2, PPM1A, PPM1F, PPM1H, PPM1N, PPOX, PPP1CA, PPP1R10, PPP1R12B, PPP1R13L, PPP1R14B, PPP1R14B-AS1, PPP1R15A, PPP1R1B,
PPP1R1C, PPP1R27, PPP1R42, PPP2CA, PPP2CB, PPP2R1A, PPP2R1B, PPP2R2A, PPP2R3C, PPP2R5B, PPP2R5C, PPP2R5D, PPP3CB, PPP3CB-AS1, PPP3R1, PPP5C, PPP5D1P, PPRC1, PRAME, PRAME-AS, PRDM10, PRDM10-DT, PRDX2, PRDX4, PRDX6,
PRECSIT, PRELID1, PREX1, PRH1, PRH1-PRR4, PRIM1, PRIM2, PRIMA1, PRKAB1, PRKAG1, PRKAG2, PRKAR1A, PRKCA, PRKCD, PRKCE, PRKCH, PRKCI, PRKD1, PRKD2, PRKDC, PRKG1-AS1, PRLR, PRMT1, PRMT3, PRNP,
PROM2, PRORP, PROS1, PROSER1, PROSER2-AS1, PROX1, PROX1-AS1, PRPF18, PRR13, PRR15L, PRR3, PRR4, PRR5, PRRC1, PRRC2A, PRRC2B, PRRG2, PRRT1B, PRSS22, PRSS27, PRUNE1, PRXL2B, PRXL2C, PSCA, PSD4,
PSIP1, PSMA3-AS1, PSMA7, PSMB3, PSMC3IP, PSMC6, PSMD3, PSMD7-DT, PSMD8, PSME3, PSMG3, PSRC1, PSTK, PTBP3, PTCH1, PTGFRN, PTGR3, PTH2, PTK2, PTMS, PTOV1, PTOV1-AS1, PTP4A1, PTPA, PTPN12,
PTPN21, PTPN22, PTPN4, PTPN7, PTPRF, PTPRH, PTPRJ, PTPRK, PTPRN, PTPRN2, PTTG1, PUDP, PUM2, PURG, PUS1, PUSL1, PVT1, PXMP2, PXN, PYGM, PYM1, QNG1, QPCTL, QSER1, QTMAN,
R3HDM2, RAB11FIP4, RAB11FIP5, RAB12, RAB13, RAB1A, RAB22A, RAB28, RAB30, RAB35, RAB35-AS1, RAB39A, RAB40C, RAB5IF, RAB6A, RABAC1, RABEP2, RABGGTA, RABGGTB, RAC1, RACK1, RAD17, RAD23A, RAD23B, RAD51AP1,
RAD51B, RAD52, RAD9A, RAET1K, RAET1L, RAI14, RALGPS1, RALY, RAMP2, RANBP1, RANBP2, RANBP6, RANGAP1, RAP1GAP2-AS1, RARA, RARB, RASAL1, RASAL2, RASAL2-AS1, RASGEF1C, RASGRP1, RASL10B, RASL11A, RASSF3, RAVER2,
RBBP4, RBBP5, RBBP7, RBBP8, RBBP8NL, RBCK1, RBFOX2, RBKS, RBL2, RBM14, RBM14-RBM4, RBM19, RBM26, RBM27, RBM27-POU4F3, RBM33-DT, RBM39, RBM47, RBM5, RBM8A, RBPJ, RC3H1, RC3H1-DT, RCAN1, RCAN3,
RCN1, RCN2, RCOR3, RDH10-AS1, RECQL4, RECQL5, REDIC1, REEP5, RELA, REPIN1, RERE, RESF1, RETREG1, RETREG2, REX1BD, RFC5, RFESD, RFWD3, RFX1, RFX2, RFX5, RFX5-AS1, RFXANK, RGCC, RGL2,
RGP1, RGS12, RGS14, RGS19, RGS20, RGS3, RGS9, RHBDD1, RHBDF1, RHCE, RHOB, RHOBTB2, RHOBTB3, RHOC, RHOF, RHOT1, RHPN1, RHPN1-AS1, RHPN2, RIMBP3, RIMS3, RIN3, RIPK2, RIPOR3, RIT1,
RITA1, RMC1, RMP24, RN7SKP123, RN7SKP168, RN7SKP192, RN7SKP241, RN7SKP4, RN7SL160P, RN7SL237P, RN7SL346P, RN7SL371P, RN7SL496P, RN7SL519P, RN7SL672P, RN7SL688P, RN7SL698P, RNA5SP204, RNA5SP230, RNA5SP240, RNA5SP324, RNA5SP493, RNA5SP527, RNA5SP60, RNA5SP89,
RNA5SP96, RNF10, RNF121, RNF123, RNF13, RNF135, RNF149, RNF166, RNF183, RNF19A, RNF2, RNF207, RNF212B, RNF213, RNF215, RNF216, RNF217, RNF220, RNF224, RNF225, RNF32, RNF34, RNF38, RNF43, RNF44,
RNFT2, RNPEP, RNPEPL1, RNPS1, RNU1-108P, RNU1-19P, RNU11, RNU2-24P, RNU2-37P, RNU4-92P, RNU5E-4P, RNU5F-7P, RNU6-1013P, RNU6-1039P, RNU6-1141P, RNU6-1160P, RNU6-1216P, RNU6-140P, RNU6-169P, RNU6-174P, RNU6-197P, RNU6-218P, RNU6-29P, RNU6-430P, RNU6-616P,
RNU6-652P, RNU6-678P, RNU6-724P, RNU6-758P, RNU6-800P, RNU6-821P, RNU6-859P, RNU6-89P, RNU6-925P, RNU6-92P, RNU6-955P, RNU6ATAC32P, RNU7-124P, RNU7-195P, RNU7-35P, RNVU1-26, RNVU1-2A, RNVU1-31, RNY3P11, RNY3P15, RO60, ROBO3, ROCK1, ROCK2, ROGDI,
ROM1, ROR2, RPAP1, RPAP3, RPGRIP1, RPL13A, RPL13AP27, RPL15, RPL15P20, RPL17P41, RPL21, RPL21P11, RPL22L1, RPL23AP5, RPL23AP65, RPL23AP77, RPL23AP79, RPL23AP82, RPL26L1, RPL26L1-AS1, RPL27A, RPL30, RPL30P12, RPL32P30, RPL5P28,
RPL5P7, RPL6, RPL7AP74, RPL7AP83, RPL7L1, RPL7P25, RPL7P30, RPL8, RPL9P14, RPLP2, RPLP2P4, RPN1, RPN2, RPP21, RPRD1B, RPS11, RPS15AP29, RPS19, RPS20P25, RPS24, RPS29P22, RPS2P36, RPS3P5, RPS4XP16, RPS6KA1,
RPS6KA3, RPS6KA4, RPS6KB2, RPS8, RPUSD3, RRAD, RRAS2, RRBP1, RRM1, RRP15, RSBN1, RTL6, RTN2, RTN4, RUFY1, RUMY2, RUNX1T1, RUSC1, RUSC1-AS1, RUVBL1-AS1, RWDD2B, RWDD4, RXFP4, RXRA, RXYLT1,
RYK, RYR1, S100A10, S100A11, S100A16, S100A2, S100A5, S100Z, S1PR5, SACK1A, SACK1B, SACK1G, SAE1, SAFB2, SALL2, SAMD4A, SAMSN1, SAMSN1-AS1, SAMTOR, SANBR, SAP18P3, SAPCD2, SARAF, SART1, SAXO5,
SBF2, SBNO1, SCAF8, SCAND1, SCAP, SCARB1, SCARNA18B, SCAT1, SCAT8, SCCPDH, SCFD1, SCFD2, SCG2, SCG3, SCIN, SCLY, SCMH1, SCN1B, SCN9A, SCNN1A, SCRT1, SCUBE1-AS1, SCYL1, SDAD1P1, SDE2,
SDHA, SDHAF2, SDHAF4, SDHAP2, SDK1, SDK2, SDS, SDSL, SEC13, SEC14L1, SEC22A, SEC22B, SEC24A, SEC24D, SEC31A, SEC31B, SEC61A2, SECISBP2L, SEH1L, SELENOI, SEMA3B, SEMA3C, SEMA6A, SEMA7A, SENP8,
SEPHS2, SEPTIN12, SEPTIN2, SEPTIN5, SEPTIN8, SEPTIN9, SEPTIN9-DT, SERINC4, SERPINB1, SERPINF1, SERTAD4, SESN1, SETD1B, SETD5, SETDB1, SEZ6, SEZ6L2, SF3A3, SF3B4, SFI1, SFRP1, SFRP5, SFXN2, SGIP1, SGK1,
SGK2, SGMS1, SGMS2, SGSM1, SGTB, SH2B2, SH2B3, SH2D5, SH3BP5, SH3BP5-AS1, SH3BP5L, SH3GL3, SH3KBP1, SH3RF2, SH3YL1, SHARPIN, SHBG, SHC2, SHISA5, SHISA9, SHLD3, SHPRH, SHROOM3, SHTN1, SIAH2,
SIDT2, SIGLEC17P, SIGLECL1, SIN3B, SIRAL2, SIRT2, SIRT5, SIRT7, SIX5, SKIC2, SLAIN2, SLBP, SLC10A7, SLC11A2, SLC12A4, SLC12A6, SLC12A7, SLC12A8, SLC14A1, SLC16A1, SLC16A3, SLC16A6, SLC18B1, SLC1A2, SLC1A5,
SLC22A11, SLC22A23, SLC22A31, SLC22A5, SLC25A10, SLC25A13, SLC25A20, SLC25A23, SLC25A24, SLC25A25, SLC25A28, SLC25A3, SLC25A33, SLC25A37, SLC25A40, SLC25A42, SLC25A43, SLC25A45, SLC25A6, SLC26A11, SLC26A4, SLC26A5, SLC26A8, SLC27A1, SLC27A3,
SLC27A5, SLC29A3, SLC29A4, SLC2A10, SLC2A4RG, SLC2A9, SLC30A6, SLC30A6-DT, SLC30A9, SLC35D1, SLC35D4, SLC35E1, SLC35F2, SLC35F5, SLC35H1, SLC38A2, SLC38A8, SLC39A1, SLC39A10, SLC39A13, SLC39A3, SLC39A6, SLC40A1, SLC41A2, SLC43A3,
SLC44A2, SLC45A4, SLC48A1, SLC4A9, SLC50A1, SLC51A, SLC60A1, SLC66A3, SLC67A2, SLC6A6, SLC6A8, SLC7A11, SLC7A2, SLC7A6, SLC8A2, SLC9A1, SLC9A2, SLC9A3-OT1, SLC9A6, SLCO1A2, SLCO2B1, SLCO3A1, SLK, SLU7, SLX9,
SMAD6, SMAD7, SMAGP, SMAP2, SMARCA2, SMARCC2, SMARCD2, SMARCD3, SMC4, SMG1P3, SMG6, SMG7-AS1, SMG8, SMIM12, SMIM2-AS1, SMIM35, SMKR1, SMPD2, SMPD3, SMTN, SMURF2, SMYD2, SMYD3, SNAI1, SNAP25-AS1,
SNAP29, SNAPC1, SNAPC2, SNCAIP-AS3, SNHG12, SNHG21, SNHG32, SNHG4, SNORA16A, SNORA26, SNORA52, SNORA80D, SNORD19, SNORD32A, SNORD33, SNORD3J, SNORD46, SNORD48, SNRNP70, SNRPA, SNRPB, SNX10, SNX12, SNX25, SNX27,
SNX29, SNX29P2, SNX4, SNX8, SOAT1, SOCS2, SOCS3, SOCS3-DT, SOCS5, SOCS6, SORBS1, SORBS3, SORT1, SOS2, SOWAHA, SOX10, SOX2-OT, SOX8, SP1, SP100, SP2, SP7, SP8, SPACA6, SPAG17,
SPAG6, SPAG9, SPATA1, SPATC1L, SPATS2, SPCS3-AS1, SPECC1L, SPG11, SPG21, SPI1, SPIN1, SPINK4, SPINT2, SPIRE2, SPMAP2L, SPMIP4, SPMIP8, SPOCD1, SPPL2A, SPRED2, SPRED3, SPRING1, SPRY2, SPRY3, SPTA1,
SPTAN1, SPTBN5, SPTSSA, SQSTM1, SRC, SRCAP, SRCIN1, SRD5A3-AS1, SREBF1, SREBF2, SREK1IP1, SRGAP2, SRI, SRP72P2, SRP9, SRPK1, SRRM3, SRRM5, SRSF11, SRSF9, SRXN1, SS18L1, SSC5D, SSH3, SSR4P1,
SSRP1, SSU72, ST3GAL1, ST3GAL4, ST3GAL5, ST6GAL1, ST6GALNAC4, ST7-AS1, ST7-OT4, STAG2, STAP2, STARD10, STARD3, STARD4, STARD5, STAT1, STAT5B, STAT6, STAU1, STAU2, STIL, STIM2, STIM2-AS1, STK11IP, STK3,
STK36, STK40, STMP1, STON1-GTF2A1L, STON2, STPG3-AS1, STRN3, STRN4, STUB1, STUB1-DT, STX16, STX16-NPEPL1, STX19, STX2, STX3, STX5, STX5-DT, STXBP5-AS1, SUCO, SUGCT, SUGT1P3, SUGT1P4-STRA6LP, SUGT1P4-STRA6LP-CCDC180, SULT2B1, SUMO1,
SUMO2, SUMO3, SUN1, SUPT4H1, SUPV3L1, SUSD1, SUV39H1, SUV39H2, SUZ12, SVIP, SVOP, SYBU, SYCP2L, SYDE2, SYMPK, SYNC, SYNCRIP, SYNE2, SYNGAP1, SYNM, SYNPO, SYNPO2L, SYP, SYPL2, SYT12,
SYT5, SYT7, SYT8, SYT9-AS1, SYTL1, SYTL3, SYTL5, TAB1, TACC3, TACR1-AS1, TAF1, TAF5, TAF6L, TAF9, TAFA2, TAGLN2, TAL1, TANC1, TAPT1, TARS1, TATDN2, TATDN3, TAX1BP1, TBC1D14, TBC1D22A,
TBC1D4, TBC1D8, TBC1D9B, TBCB, TBCD, TBK1, TBL1X, TBL1XR1, TBL2, TBPL1, TBX1, TBX2, TBXAS1, TCAM1P, TCAP, TCEA1, TCEA2, TCEANC, TCEANC2, TCF12, TCF25, TCF3, TCHP, TCIRG1, TCN2,
TCP11, TCP11L2, TCTN1, TDRKH, TEAD2, TECPR1, TEDC1, TENT5B, TEPSIN, TESMIN, TET2, TEX26-AS2, TFAP2A, TFAP2E-AS1, TFB1M, TFCP2, TFE3, TFR2, TGFB3, TGFBI, TGFBR1, TGIF2, TGILR, TGM1, TGOLN2,
THADA, THAP2, THAP3, THAP9-AS1, THBS3-AS1, THEM4, THEM6, THOC1, THRAP3, THSD4, TIGD4, TINF2, TIPARP, TIPE1, TIPRL, TJP1, TJP2, TK2, TKFC, TKT, TLCD4, TLCD4-RWDD3, TLE2, TLE5, TLK1,
TLK2, TLN1, TLR1, TLR6, TM2D2, TM2D3, TM4SF19, TM7SF3, TM9SF4, TMA7, TMBIM1, TMBIM6, TMC5, TMC5-AS1, TMC8, TMCC1, TMCC1-DT, TMCC2, TMCC3, TMED3, TMEM100, TMEM105, TMEM106A, TMEM116, TMEM121,
TMEM123, TMEM126A, TMEM131, TMEM134, TMEM138, TMEM144, TMEM145, TMEM14B, TMEM150A, TMEM150B, TMEM158, TMEM161B, TMEM170A, TMEM184B, TMEM190, TMEM191A, TMEM201, TMEM210, TMEM214, TMEM219, TMEM233, TMEM234, TMEM248, TMEM256, TMEM260,
TMEM268, TMEM33, TMEM37, TMEM39A, TMEM44, TMEM54, TMEM59, TMEM63B, TMEM64, TMEM79, TMEM87B, TMEM9, TMEM91, TMEM94, TMEM97P1, TMOD3, TMPO, TMPOP2, TMPPE, TMPRSS11E, TMPRSS11F, TMPRSS12, TMPRSS13, TMPRSS4, TMSB10,
TMSB4X, TMTC2, TMTC4, TMUB1, TMUB2, TMX4, TNFAIP2, TNFAIP3, TNFRSF10B, TNFRSF12A, TNFRSF19, TNFRSF8, TNFSF9, TNIP2, TNK2, TNKS2, TNPO1, TNPO2, TNRC18, TNRC6B, TNS1, TNXB, TOB1, TOB1-AS1, TOMM20,
TOMM40, TOMM40L, TONSL, TP53BP1, TP53I11, TP53RK, TPD52L1, TPGS2, TPM1, TPM4, TPMT, TPP1, TPPP, TPRA1, TRAF3IP2, TRAF4, TRAF5, TRAJ23, TRAJ7, TRAK1, TRAM2-AS1, TRAP1, TRAPPC1, TRAPPC14, TRAPPC2,
TRAPPC3, TRAPPC6B, TRAPPC9, TRBV20OR9-2, TRBV30, TRD-AS1, TREML2, TRG-AS1, TRGV3, TRIB1, TRIM16L, TRIM23, TRIM27, TRIM45, TRIM46, TRIM47, TRIM65, TRIM67, TRIM9, TRIO, TRIOBP, TRIP10, TRIP4, TRIP6, TRMT10B,
TRMT13, TRMT2A, TRMT44, TRPM4, TRPS1, TRPV2, TSACC, TSC22D1, TSC22D2, TSC22D3, TSC22D4, TSEN54, TSHR, TSKU, TSKU-AS1, TSLIG1, TSPAN9, TSPO, TSR1, TSSK3, TTBK2, TTC22, TTC39A, TTC6, TTC7B,
TTC9B, TTI2, TTK, TTLL11, TTLL4, TTLL9, TUBA1A, TUBA1B, TUBA1C, TUBA3FP, TUBA4A, TUBAL3, TUBB4B, TUBD1, TUBGCP5, TVP23A, TWF2, TWNK, TXNDC11, TXNL4A, TXNRD1, TXNRD1-AS1, TXNRD2, TYMS, U2SURP,
UBA2, UBA5, UBAC2, UBAC2-AS1, UBALD2, UBAP1, UBASH3A, UBC, UBE2B, UBE2D2, UBE2D3, UBE2E1, UBE2E3, UBE2I, UBE2L6, UBE2M, UBE2O, UBE2Q2, UBE2Q2P1, UBE2Q2P12, UBE2Q2P13, UBE2Q2P7, UBE2V1, UBE2V1P4, UBE3A,
UBE3B, UBE3C, UBE4B, UBL4A, UBR3, UBR5, UBTF, UBXN4, UBXN6, UBXN8, UCA1, UCKL1, UCP2, UFSP1, UGCG, UGP2, UGT2B15, UMODL1, UNC13B, UNC13D, UNC50, UNC80, UNKL, UPP2, UQCC1,
UQCRB, UQCRB-AS1, UQCRH, URAHP, UROD, UROS, USB1, USF1, USP10, USP12, USP15, USP2, USP20, USP21, USP22, USP28, USP3, USP32, USP36, USP39, USP48, USP54, USP6NL, USP9X, UTP18,
UTP4, UTRN, UTS2B, VAC14, VAMP2, VANGL1, VAPA, VARS1, VASP, VAT1, VAV3, VDAC1, VDAC1P13, VEPH1, VEZF1, VILL, VIM, VMP1, VPS35L, VPS37B, VPS45, VPS51, VPS72, VPS8, VPS9D1,
VPS9D1-AS1, VRK3, VSIG10, VTRNA1-2, VTRNA1-3, VWA5A, VWA7, VWA8, VWC2L, WAC, WASHC2C, WASHC2FP, WASHC4, WASHC5, WDFY1, WDPCP, WDR1, WDR27, WDR37, WDR4, WDR6, WDR62, WDR64, WDR90, WDR91,
WIPF1, WIPI2, WNK4, WNT10A, WRAP53, WSB2, WT1, WT1-AS, WTAPP1, WWC1, WWC2-AS1, WWTR1, XPC, XPO1, XPO4, XPO6, XPO7, XPOTP1, XXYLT1, XYLB, YAF2, YAP1, YBEY, YBX1, YBX3,
YDJC, YIF1A, YIF1B, YIPF1, YJU2, YJU2B, YKT6, YPEL3, YPEL3-DT, YPEL4, YTHDC1, YTHDF1, YWHAB, YWHAH, YWHAH-AS1, YWHAQ, YWHAZ, YY1, Y_RNA, Z82244.2, Z99572.1, Z99943.1, ZBED5, ZBTB17, ZBTB20,
ZBTB21, ZBTB22, ZBTB38, ZBTB46, ZC2HC1C, ZC3H12A, ZC3H4, ZC3H7A, ZCCHC14, ZCCHC24, ZCWPW1, ZDHHC1, ZDHHC17, ZDHHC2, ZDHHC5, ZDHHC7, ZEB2, ZFAND2B, ZFAND3, ZFAND3-DT, ZFAND6, ZFAS1, ZFP36, ZFP62, ZFP69B,
ZFPM2, ZFTRAF1, ZFX, ZFYVE21, ZIC2, ZKSCAN1, ZKSCAN4, ZMIZ1, ZMIZ1-AS1, ZMYND8, ZNF12, ZNF165, ZNF202, ZNF207, ZNF213-AS1, ZNF217, ZNF221, ZNF254, ZNF268, ZNF276, ZNF282, ZNF292, ZNF316, ZNF343, ZNF358,
ZNF394, ZNF395, ZNF410, ZNF414, ZNF428, ZNF438, ZNF440, ZNF441, ZNF444, ZNF445, ZNF451, ZNF490, ZNF514, ZNF544, ZNF566-AS1, ZNF576, ZNF608, ZNF611, ZNF619, ZNF621, ZNF623, ZNF638, ZNF641, ZNF652, ZNF652-AS1,
ZNF670, ZNF670-ZNF695, ZNF674, ZNF674-AS1, ZNF680, ZNF687, ZNF691-DT, ZNF692, ZNF696, ZNF70, ZNF700, ZNF701, ZNF710, ZNF76, ZNF768, ZNF774, ZNF775, ZNF780A, ZNF852, ZNF860, ZNRF1, ZNRF3-AS1, ZP1, ZPR1, ZRANB2-DT,
ZSCAN20, ZSCAN31, ZSCAN5A, ZSCAN5A-AS1, ZSWIM7
